GATA2 (part 1 of 3)
Homo sapiens, Harmonizome dataset ENCODE Transcription Factor Targets

GATA binding protein 2. This gene encodes a member of the GATA family of zinc-finger transcription factors that are named for the consensus nucleotide sequence they bind in the promoter regions of target genes. The encoded protein plays an essential role in regulating transcription of genes involved in the development and proliferation of hematopoietic and endocrine cell lineages. Alternative splicing results in multiple transcript variants.[provided by RefSeq, Mar 2009] (NCBI Entrez Gene Database, 2624)

Link: http://www.ncbi.nlm.nih.gov/gene/2624
Set type: transcription factor
Association: target gene-transcription factor associations by binding of transcription factor near transcription start site of gene
Measurement: transcription factor DNA-binding by ChIP-seq

Genes (7414):
CSGALNACT1, NTN3, FPR3, DDIT4, TVP23A, B3GNT4, EIF1, RBM17, IBA57, STK38L, NXPE4, ACTR3, MYH7B, ACOT11, SNORA17A, NSRP1, RABEP1, SACM1L, KRT77, SLC26A11, RDH11, CACNA2D1, H4C8, SH3GLB1, DNAH14,
IGFBP3, SRPK2, MIR589, VIT, PGS1, CAPZB, RECQL4, RUFY3, SERINC2, CDC7, BRSK1, NDUFAF7, SRPK1, DDX31, ZBTB8A, GTF3C1, SETBP1, PALS1, TNC, PKIG, LOC100132352, FLII, ARID4B, PSMG4, EVX2,
SLC25A37, CASTOR3P, H2AC20, SLC8A3, RBKS, ATPAF2, KIR2DS4, LOC284632, MCOLN1, KAT2B, NARF, UBTF, KRTAP10-5, GPR137, PTPN2, PIP4K2B, TXNIP, VIM, CR1L, TOM1L1, MIR942, SNCG, ADAT1, FAM114A2, ZNF358,
ZC2HC1C, FASTKD5, HDAC10, PTPN23, SEPTIN1, NUDT8, ALDH9A1, CLEC4M, ARHGEF10L, SNAR-B1, POU2F3, NCAPG, ASCL1, MIR550A3, POLR3B, PCDHB6, VSTM2A, FANCI, EPN3, TIGAR, POGK, SBSPON, CCDC63, MBD4, IGBP1,
INTS6, NDUFA12, EZH2, CHM, DNAH12, ALKBH1, GNS, LINC01549, H4C16, WDTC1, FFAR3, SLC9C2, ZNF821, LOC653160, ZNF768, ATG4C, GATAD2B, CNPY3, CCRL2, PIGS, TREX1, LIPG, CHST2, SLC35A4, MBTPS2,
SEZ6, LYN, TUBG1, KCNK2, CBX3P2, MMADHC, C9orf43, TMEM167A, EIF4E, ZNF626, GRIK2, WDR43, ZSCAN30, PPIL6, C9orf40, EXT2, MIRLET7I, TASOR2, LOC100130880, TFB2M, ACHE, C8orf44, MBD1, AKAP8, STRIP2,
LRMDA, SRP54, NTNG2, POPDC1-AS1, PTPN6, MAGEA6, RGPD6, DACT3, MYCT1, PPAN-P2RY11, LMNTD1, LPCAT3, PFN1P2, SLC39A9, OGT, FBXL5, NUP133, ZNF781, CACNB2, CHCHD2, ZNF678, ITM2A, ACTR8, CDHR1, ACOD1,
SKOR1, HBD, LMBR1L, WSB1, HAUS8, KLF1, HBG2, CLEC18C, POLA2, NDUFA7, IL6R, ICE1, NFATC2IP, C11orf97, DYM, RPS2P32, PTPRN2, MIR181C, MIR17, AARSD1, GATB, NRXN2, RERG, FAM138E, DGAT2,
IRAK2, PRPF3, NTM, FAM217B, HSPB6, RNF25, PCOLCE, ARHGEF15, IL17RE, LOC339593, SNX1, RIPOR3, LAPTM5, OR4D1, TOP3A, SFTPD, ISG20L2, GSS, POLR2J2, PLS1, ARID3B, RHOD, TGFBR2, ZC3H3, PHF13,
MIR4736, SPTY2D1, KCNN3, H2AC21, AHCY, ZNF365, ID2, ANO8, ADH5, HACD3, NAPA, OPN3, KCNE3, SPMIP8, ZNF766, ABCB7, ADAMTS5, MNMIP1, APOLD1, SOX5, TMEM14B, PSPN, TNFSF12-TNFSF13, GEN1, GALT,
UCP3, NR1H3, MTRNR2L3, MESD, MST1, MIR3200, MAP1S, CCL1, RPL10A, ZCWPW1, HPS6, ADAMTS3, ZNF775, PKD1, MID1IP1, PDE3A, PRKCSH, GSTM4, GOLGA8B, PXN, ALG5, CTDSPL2, CTNNB1, PLCB2, WDR35,
TIMM23, TMEM131L, SIVA1, GUK1, DEF8, RNF111, PAICS, TRIP6, MIR337, TMEM154, RPA1, SNHG8, PGPEP1, ZNF729, SLC12A3, PRKAR1B, BNC1, METTL17, ALDH18A1, GTF2H2C, MIR1245A, IRGQ, SMPD1, H2AC15, CRIPT,
CSTF1, SEPTIN7, MYH15, IQUB, STMP1, SPATS1, AICDA, OTULINL, ITIH1, SLC27A3, SVOPL, FZD2, MTRNR2L6, MDN1, LSM14A, ZNF322, CDS2, ST8SIA2, RHOJ, KIAA0930, SETDB1, MITD1, NFXL1, SDF4, SLC26A6,
FBXO43, MT2A, OSM, EXOSC8, NPPC, MMP27, GTF3C3, CDO1, HAND2, RABGEF1, STX1A, OR52A1, ANKRD36, ANKRD13C-DT, SCN1B, ZNF234, CDK6, SNORA14B, CCT6A, MIR30B, CDK20, C6orf120, MIR145, POLR2J, RMND1,
TFE3, ECI1, JAG1, ZNF441, FRMD4A, STAG3L1, IER5, CATSPER1, TOMM34, EXTL2, ACOT2, GADD45B, MIR425, TNFRSF13C, OSBPL1A, ANPEP, RPS26, FDX1, IFT20, PKP4, TMEM170B, RPS13, ZNF771, KAZN, HPD,
RAB11FIP5, OR4F3, KCNB2, ZBTB10, LIPE, TIMM13, CD164, PUS3, GTF2H4, ALDH3A2, NAA38, JADE3, CTPS2, WDPCP, SNX16, SCGB1C1, MRPL40, MST1P2, ISY1, ITIH4, SSTR4, GABARAPL1, DCTN6, ATP5MJ, TAFA4,
BEX3, GPN3, GPR155, ST6GAL1, KLRC3, CYB5R4, POLM, LOC100132146, CLCN7, MESP1, SPRED3, PCYOX1, GFPT1, BLOC1S1, PODXL, NUBP1, OSER1, MIR759, TOP1MT, SNORA71E, RNGTT, CFAP107, EML3, ERN1, CAPS2,
SLCO2A1, MTCL3, CEP135, NRROS, BRINP2, GPR149, INSL6, ATXN3, PECAM1, PSKH1, MBD3, PGK1, VCP, RAB11FIP3, FLOT2, GRAMD1B, TIPE3, SLX1B-SULT1A4, PCYT2, ACBD5, MAP3K12, ATR, FFAR2, MSMP, PTGER1,
FRYL, ISYNA1, SNAR-F, TNFAIP3, UBASH3A, H1-0, HMGB1, TMEM161A, NRG2, PGM2, CNN3, BTBD10, F11R, ZNF718, LOC100129148, ESRRB, CCKBR, IMPACT, ATP6V0E1, CDH5, MTHFD2, FCRLA, PHETA2, MIR3180-4, LIME1,
SNORD114-1, ZWINT, MEMO1, SLC25A18, PLA2G12A, MED13, AGBL1, TARS2, PTGS2, IDI1, SEMA4C, TMEM139, DTWD1, FZD5, TGS1, H2BC9, PHGDH, BTBD3, ATXN7, ZNF91, TJP2, NEUROG2, TRIM6, ISY1-RAB43, SPDYE2,
ZNF79, MYBPH, TSHZ2, HUS1B, ZNF880, MRPL37, RNASEH2B, PIK3R1, TUBB4A, POLR3D, SMIM29, RAB11FIP2, EXOSC5, MIR1973, TPRA1, MROH2A, STOX2, GPBAR1, HBG1, HHEX, PEX2, NCAPH, RAB11A, CLEC2A, DAPK2,
H3C8, SLIT1, MKRN2, CFAP53, TUT1, RPL18, ERH, NAA50, LRRC59, NMNAT2, CLASRP, FMN1, CBLN2, DNAJC16, SNHG3, SNAP23, ZNF384, CLIC2, PNPLA6, GATA5, BEND6, EPHA10, DOP1B, IFIT3, HSBP1,
CYB5R1, MARCHF8, RIGI, HMOX2, KRTAP3-2, APIP, LENG8, ATG12, MRPL30, C3orf49, ADGRL4, SLC16A13, KCTD20, ZFP36L1, AQP1, LOC100287010, PLA1A, TNK2, PIGG, UGT2B17, ELK3, HLCS, SH2D3C, PRPSAP1, EIF4G1,
BAZ1A, GNPDA1, RNFT2, RP1L1, CFAP45, TCEA3, CAMK1, ZNF507, MRPS14, LAPTM4B, ZNF829, KIF14, ZNF837, MACC1, NME2, EIF2AK1, CRYL1, TPH2, USP53, EBP, PWWP2A, LOC145783, BTK, VPS8, ANXA8L1,
LATS1, LOC256880, LYPLAL1, PLSCR2, SMARCA4, UCA1, INSM2, CSE1L, RGS2, GPR146, AMDHD2, PTGR1, MYO1E, EFTUD2, CCM2, ZC3H12C, ZNF704, C20orf203, STEAP1B, SPHKAP, CYP2R1, AGPAT5, MIR1293, EIF5A, BCL11A,
LOC100288069, ZGLP1, SPDEF, MYB, CD8A, RNASE6, AKAP10, MYH7, LOC91450, PSENEN, HSP90B1, NUP205, NCAM2, DDX47, MRPL9, CCNB1IP1, ICAM4, SERF2, KLLN, ACAP2, AP5S1, NOVA1, CD93, MIR3199-2, PLXND1,
GPR83, SLC4A1AP, DSTNP2, PRTG, PDHX, CMTM1, GMPR2, UNC13A, STUM, LOC100129550, DUSP26, ICAM1, CACNG5, SNRPD1, DYNLT4, ALX1, TP53TG1, APPL2, CHD6, SARDH, ICA1, AGPS, MIR20A, TBX1, DNAJC8,
ANO7, ADAM15, IRAK1BP1, UNC13D, HOXA11-AS, CEBPB, PDE4D, ZNF343, RPTOR, MIR583, AHCYL2, CTSO, AGAP6, CMAS, SHB, SERPINA1, MIR3184, GEMIN8P4, PPFIBP1, ANKRD33, ZNF823, SMYD4, ARHGAP35, RUNX1, USP18,
PREX2, H2AC12, NR4A3, SOX12, C3orf80, PEA15, BTG2, BEAN1, ANKLE1, MMP24, PIAS2, RPF2, FLJ37035, HINT1, YAP1, KLHL6, SH3YL1, MAPK14, SLC30A5, DESI1, METTL6, GMPR, BASP1-AS1, RAE1, IL33,
NDUFAF4, OR4F29, RBBP8, TBC1D12, HGSNAT, SIX4, NEURL2, DUSP6, TMEM183A, OR52A5, CD244, INTS4P2, ZNF639, HADHA, FBH1, HYAL3, EFCAB6, SDHAP1, SEH1L, CDK15, EPS8L3, POLR3A, HOXB4, CRLF2, NCKAP5L,
JMJD1C, LY75-CD302, ZFPM1, DCPS, CLCC1, GNB1L, LOC728752, AVPR2, TJP1, NDUFB3, BPNT1, LONP1, MRPL1, UBE2Q2P1, TMEM270, MIR4526, ZNF708, MED15, GCDH, H2BC20P, REC8, GOT2, TMPPE, LMBR1, SMIM20,
ABCB6, FLJ42351, CBS, TNFRSF1B, PTMA, OMP, PFKFB4, LIMS3, SLC22A8, ACAD11, WARS2, SPAG8, UBXN4, PBLD, GRID2, ZFP41, LAMB1, MYO10, NDUFB10, OAZ3, LAMTOR4, ACAT1, PKNOX2, LOC100505782, MBD3L4,
C8orf82, PLA2G6, ZBTB7B, CSPG5, UPP2, KIAA0586, OBP2A, LOC100499484, NECAB3, AASDH, MIR4441, CITED4, USP28, KCNK3, SLC13A2, EPG5, EXO1, FKBP1A-SDCBP2, ZNF578, ZSCAN2, LOC220729, REEP3, SAMD5, PXYLP1, SNORD124,
ZSWIM7, TMEM253, CRYZL1, TOM1, ARF5, EIF3CL, TRIM6-TRIM34, SLC16A1, RPS6KA5, FTCDNL1, ZNF510, MXD4, NDUFAF5, CGREF1, LOC100507053, LOC148709, OGFOD1, CNN1, STAT1, AIRIM, ANTKMT, MPZL1, SACK1A, PCDHGB1, EMC9,
DIAPH1, DACT1, RAB32, SMC6, DCAF6, RBMS1, CACNA2D3, NOCT, SPTBN1, LEP, USP32, CFL2, CYREN, CYB561, AQP2, BRMS1L, RPL35, TASP1, SNORD96B, UBLCP1, PYGM, S100A2, SNHG15, POM121L4P, CTU1,
MVB12B, SNORA17B, ZNF316, IL40, LMO7, POLR2J4, RIT2, KCTD14, SHF, PLXNA2, PLAUR, SLC25A46, WNT6, ZNF516, CCDC121, ARHGAP31, PRR7, TPP1, MIR3199-1, SMCR8, MPP7, PDZD8, ATP6V1G2, SCAMP3, FREM1,
RHOT2, C19orf47, MIR541, POLG, TMEM86B, FDPS, MIR620, GRIK3, PRM1, ZNF570, XIAP, CLUHP3, MINK1, COL6A5, ORMDL1, RAB42, GLYR1, ARL14, TMEM237, SCARA5, DSTN, TRAF3IP2, NDUFC2-KCTD14, MIR1915, DISP1,
CCDC47, PMCH, CHD1L, MRPL23, GPR6, TSACC, IQCF6, SEMA6C, INSIG1, TBCCD1, CUTC, UQCRQ, CARHSP1, FANCD2OS, GAP43, ADGRE5, KRTAP10-7, MPG, ZNF460, ACP6, DDX42, RASGRP4, SPATA16, MIR4505, DNPEP,
DNAAF8, NICN1, PIM2, STOM, MIR4638, MKRN2OS, GAB3, HPN, ANKRD20A1, TOX4, CNKSR3, GMCL2, RAB2B, RFK, STX4, DMRTA2, HSD3B7, GOLGA4, SNHG14, GNL2, BTRC, TOGARAM1, SH3GL3, PNPLA8, RBM10,
CD276, LMO1, ZNF385A, LOC100630918, ATL2, TMEM11, XPOT, FLNC, RTTN, BLOC1S5, LTA4H, SYNGAP1, MIR3926-1, PTPRN, CD99L2, MTF2, RAD9A, SPATS2, MSTO2P, NSD3, CCT8, DBF4B, DKK4, SOX18, VPS33B,
BRAP, NBPF9, CNGA3, APBB1, PEPD, APOOL, EOLA1, FCGRT, CYTH3, KLHL2, ARID2, KPTN, MZT2B, ANGPT2, PATE2, BTBD17, SNAR-A7, STX11, LOC100289561, TFAP2B, DHX30, SAMSN1, ADARB1, ZNF585B, TNFSF13B,
B3GALT2, APBA1, PCM1, VEGFA, MORC2, CACNA2D4, BSN, PLCB3, CERS6, ITSN2, MIR600, TMEM44, VTCN1, FBXO24, FADS2, ARFGEF2, PDCD7, QRFP, COPB2, TMEM242, MORN2, SLC1A7, GTF2IP1, FRS2, CLPP,
POLR2H, HIC1, ARHGAP25, RUFY2, MALAT1, KMT5C, EML6, DEPDC1, GDPGP1, SULT2B1, CCN2, TEFM, SAP130, MIR30A, ZSCAN26, SLC18B1, SBK3, RPS20, ZNF397, CCDC149, TRIM16L, SCARNA16, NUDT3, TMED5, SEPTIN2,
PARP16, SLC7A5P2, FASTKD1, THAP9, CACYBP, ZFP30, FADD, RWDD2B, TUBA1B, MBLAC2, ETNK2, SHC1, CHIC2, HNRNPK, SGSM1, MIR3978, TMEM63A, ELOVL1, PTPN1, ANKRD16, RRAS, SLC25A3, KRTAP4-8, PLEKHH3, PLVAP,
ZNF165, TENM4, SCGN, DHX37, TMEM181, DAOA, IGF2BP3, H3C2, TTC34, RNF168, AMFR, MOK, ATP2B2, CNBP, RBM18, FLJ22184, PCBP2, FOXO3, SNAR-A1, ZNF326, GLDN, TRAPPC2B, TMEM51-AS1, CCDC174, UPK3BL1,
ZNF114, ADD1, CRYGC, TSPAN5, HDHD5-AS1, AKT1S1, C19orf53, LRRN3, DNAJA1, CDK5R2, CTTNBP2NL, TRA2B, NWD1, SLC35E3, PM20D2, BDNF, FAM161A, MROH2B, ZNF765, MIR4269, LITAF, HSPA9, C2CD4D, NXPH1, HEMGN,
ADAMTS9-AS2, SEC14L1, GPHRB, RAVER1, TBC1D16, MCL1, UBE2D3, DHCR24, EEF2KMT, TMEM106C, TIPE2, CYBRD1, SLC22A24, SLC7A6OS, MBNL1, ILF3, DIPK2B, MYO6, LINC01121, GALNT7, KLC1, CHMP3, MSH6, DDX59, LRRC45,
TXNDC9, CRYZ, HLA-DMA, ITGA2B, LOC646626, RRAGA, HMGN5, ENOSF1, MTTP, PTPRB, DNAAF19, FAHD1, MAZ, GTF3C4, ALDOA, ARHGAP11A, FBF1, ATG2B, VAMP4, PVR, PIP4P1, ANKRD10, CTSL, GGPS1, NOP53,
CCL5, LOC642236, CCDC171, PRPH, TUBG2, CTSH, SC5D, AGL, CLEC14A, GULP1, SYNPO, MKRN1, CREG2, CLUH, XKR7, SPN, SNTG1, ABCB10, ERCC6L2, CXCL11, GABPB1-IT1, MGST2, RUMY2, COXFA4, SCN4B,
JOSD2, VASN, H4C3, MAK16, GLYCTK, BCAP29, RNF19A, HIKESHI, HASPIN, PIGQ, LRTM1, HPS4, METAP1, CYLD, MIEF2, GLS, ZNF670-ZNF695, LYZL6, PADI3, LMCD1, ADGRD1, HTR3B, OSBPL10, BACC1, OR6S1,
SLF1, TLE1, RPS6, CCN1, ERRFI1, TMEM33, SPTBN4, ATP5F1D, CENPH, B2M, ANKRD28, HCG11, EPHB1, SMG1, SSH3, LINC00221, AKR1C1, RGS13, MIRLET7F1, LCP1, WDR64, TET2, FST, PPP6R1, CNPPD1,
ENDOD1, SLC41A1, RECK, STRA13, RAB11FIP1, MIR345, MAPT, OR4F16, JUN, MACROD2, TBKBP1, MATCAP1, LOC100288842, MRPL47, LOC644172, NBPF10, PIF1, ATP11B, NPSR1, ZNF526, NCKIPSD, CTDSP2, FAM117B, CTAGE4, DIO3,
KLHL25, PICALM, PUS1, ZNF569, PPP1R3D, ADGRF2P, TFAM, CHEK2, RAB43, APOBEC3D, RWDD1, STK11, ARMCX5, UBE2D1, TXN, PALM3, NSUN6, GTF2H2B, MTERF4, BCOR, LOC729739, DAZAP1, EXT1, CFAP418, MIR760,
ATP5PF, COX15, MEGF8, SLC19A2, COPS5, KLHL9, POLR3F, OR7G3, SCAF4, NRG3, YBX1, MBD3L5, PACS2, DEDD2, DYRK1A, ARID5A, SRRD, DIAPH3, CYB5B, MAD2L1BP, TVP23C, NR0B2, CLTA, SMAD7, PKD1L1,
YKT6, ARL6IP5, FOXD4L5, LSM4, FUT8, MIR543, CMTR2, C9orf85, TMEM39A, ALG10, TRIM33, DOCK9, PPP1R21, INTS1, POM121L8P, CMSS1, CASS4, NPBWR1, RBPMS2, RNASE4, NDUFB11, CD3E, CXXC1P1, STK36, NUDCD1,
KALRN, GMCL1, RGPD5, SLC38A10, CTCFL, SNORA24, GNG2, CFAP20, KRTAP4-9, SPINK4, ERO1A, SELENOK, LAMA4, ARPC4, IGF1, DYNLT5, SCAND1, DHRS12, EIF4E2, SNORA70E, ABCC5, POM121, DNAAF2, ZNF710, MAP2,
FRMD5, GABPB1, TNFAIP1, ISOC2, TRAPPC10, CLK2, ACTL10, HPS5, SERTAD4-AS1, IQSEC3, TP53BP1, TEF, RTL8C, EIF4A3, LY6S-AS1, NPPB, COPRS, C20orf96, LOC441204, TLE2, GMPS, MMRN2, ASTN1, RRS1, MIR4740,
NUTM2A, LHFPL3, STXBP2, UTP4, LSR, SPATA2, BBS4, WAC, MIR218-2, CAMSAP1, THSD7A, FAM135B, DDT, CNTN2, XAB2, TRIL, PCIF1, ZNF273, TMEM50A, RECQL5, MAP1B, KIF17, CASP7, MIR182, NDUFB7,
FAM86EP, PET117, MRGPRE, INTS13, MIR4679-1, AIM2, PIK3CG, ZNF529, SLC13A3, EPC1, ADGRA3, PIKFYVE, PDCD6IP, ACOX1, STARD7, ZNF462, CCNDBP1, EPHB4, FCMR, PROX1, WEE1, COX14, PSMB7, GPRIN3, YOD1,
FANCG, ARL5A, MUC5AC, RASA3, INTS9, ZMYM6, SSR4P1, HMGN2, ZDHHC22, TTC17, WASHC5, CPEB4, MIR4252, OLMALINC, TNFAIP8, MIR195, SP2, PIK3CA, H2AC17, STYK1, NDUFB5, HSPB2-C11orf52, ITPRIP, SPHK2, SYDE1,
ZBTB6, ZMAT1, SACK1F, MIR9-1, FGFBP3, ANKRD12, UTP3, SPRED1, ZC3H8, KIR3DL3, ASF1A, HSPD1, MIR638, LINC02915, ECRG4, NFATC2, FAM43A, DAW1, C3orf36, LCMT1, LOC389906, RETREG3, SNTB2, MBD5, TMEM52,
CREB1, MIR3687-1, LGALS4, ARMC8, ENO2, PTPRQ, SLC44A2, VTI1A, TRMO, SPIC, USP38, OR2Z1, GFI1B, ABCA4, CHRNA9, IRF9, HECTD3, SPCS3, NRP1, EBPL, PCSK4, TMT1A, SSBP1, SNORD1B, WDR12,
CDKN2A-AS1, SNAR-A2, TTYH1, SBNO1, SAFB2, ZBTB25, PEAK3, PGBDF, F10, CIMIP6, IKZF2, PNPLA7, RPL38, RERE, ISG20, QTGAL, VPS37A, IL4R, TRIM2, KLHL15, KIF2C, HEATR4, SEMA6B, PPP1R3C, S100A11,
GTPBP6, MEPCE, DLX3, UCK2, PRICKLE1, MGA, PABPC4L, SSPOP, EGR1, SGF29, CCDC152, MKNK1, SNAPC5, LOC493754, EIF3D, EPN2, IMMP2L, ADGRB3, LY75, SHISA5, DIDO1, RAB8B, HDGF, DCP1A, NBR2,
LDAH, ATP5PB, STRADA, SAFB, STK39, CTSE, ANLN, SPAG4, DDX41, POTEF, C10orf71, CAPN7, CIRBP-AS1, RSRP1, RTKN, PRNP, PYY, ZFP62, STK33, MIR663B, GUCA2A, CPLX2, TBC1D2B, SLX1A-SULT1A3, PSAT1,
TM4SF1, CHPT1, INTU, MBNL3, MIR148B, IQCB1, TXNL4A, BATF, KCNH1, CAT, CILP, POLR2G, ALDH2, USP3, ZNF175, C7, AFG2A, DMBX1, CEP164, PPP1R9A, CSF3R, DNAJC1, TSLIG1, VDR, TM6SF1,
HSD17B11, PHC3, CLVS1, HERC1, CCDC180, FAM168B, GLIPR1L1, NPAT, CNOT11, AXIN1, ADI1, RNF215, KIAA1549, MINDY1, SEMA4B, CS, GALNT12, ADD2, USP5, SFXN3, NEMP2, MIR2355, METTL3, UBP1, SNORD58A,
SPTLC2, ATP5MC3, REN, QSER1, ABCD4, EPAS1, SLC26A9, ETV6, NAF1, FGF2, ALOX5AP, SPG21, KCNIP1, BAD, CAMK4, SUN2, SPDYE8, TMEM123, ZFPL1, SMC1B, DMBT1, AADAC, ST8SIA3, RPS6KA1, DHX33,
PGA5, RYK, FCGR2A, MET, ZNF669, ACSM4, RFPL2, YPEL4, TATDN3, MEDAG, SACK1C, NSMF, TBC1D3C, MIR4420, MIR4767, GDF3, NDUFB2, HES5, C11orf16, DHRSX, LAMB2, LINC02694, CBR1, UGT1A1, GALE,
FGD4, CACFD1, CREG1, CST6, ARL16, MIR3648-1, GARIN5A, VTRNA1-1, PLAAT5, FKBPL, NAA40, SAMM50, AP2S1, CYP3A5, MPLKIP, PPP1R16B, SRSF1, RAB3C, HCAR1, CALU, AGO1, FRRS1L, ING2, AGBL3, FAM27B,
MIR4692, FECH, GXYLT1, SNAR-A6, SVEP1, SPATA31A1, RPAP2, MIR22HG, STON2, ZDHHC16, HNRNPDL, CKS1B, CCDC74A, OR4F21, TBC1D5, RPL41, TDRKH, EPCIP-AS1, CYP1B1, MESP2, DNMBP, F2RL3, CIDEC, HDAC7, ITGA11,
WIPF2, TM2D2, UNC5B, ARIH2, RPS6KA3, CKS2, LINC00240, TSPYL4, KCNE5, TADA3, PGM1, ZNG1C, PNP, IL33R, SRRT, PDCD2, SLX1A, BRK1, DRAXIN, MYO18A, GSDMC, MAP4K3, MIR3190, KIF1B, COA5,
B3GAT1, EWSAT1, CD6, FAM162B, ADNP2, FZD8, TRIB1, TPH1, KIAA1143, PYROXD1, DPP9, RPS28, HEXIM1, TIGD1, NATD1, SAV1, STAG3L2, MCM3AP, LGSN, FAM117A, OR1I1, KIR2DL1, TRAM1, FBXO22, VTN,
PRKAR1A, TMEM151A, TBC1D22A, EPM2A, TTI2, REXO1L2P, XBP1, NEMF, BTN1A1, VWA5A, PLCB1, NONO, SLC25A45, SPR, STX3, VPS54, CSPG4, AARS1, TWF1, SERHL2, FAM187B, HMGN4, YLPM1, CDKL1, POMK,
BZW1, MIR3126, TFAP2A, DCTN5, MIR320D2, SMG7-AS1, KIAA0087, LYPD1, CLPB, LRRC37A3, STAR, UBE2F, UBXN11, LASP1, SLC30A1, TSPAN18, RMRP, PTBP2, MIR1288, GBX2, SNORD22, CCDC9B, RUSF1, TSNAX, MND1,
STIL, BCL9L, CMTR1, BIN1, MRPL27, FUBP1, CASTOR2, SNORD35A, MIR639, TDP1, ZNF143, YIPF1, ZNF876P, CIAO1, RTCA, ERO1B, CALM1, SCARNA6, TET3, MCM8, DAPK3, DCUN1D3, MYO15A, AKT3, CA12,
MRPL41, MIR19A, SLC30A6, PRRT2, SLC25A48, NVL, BMS1P1, BACE1, CFLAR, ANKRD24, AGFG1, DPM3, GUSBP15, LETM2, LGI4, DEPDC1B, SNORA60, RABGGTB, NACAD, ZZZ3, NLK, SAMD13, AGAP3, MIR4476, NGB,
SLC22A7, SLC7A2, RREB1, CCDC91, ADPGK, WNT1, HYI, CERKL, RFXANK, SPTSSB, ADAR, ETS2, BRAT1, MIRLET7A2, SLC41A3, FARSA, RASA4CP, PCDH10, LRPPRC, PDHA1, PPP1R13L, LOC153684, EPB41L4A, SLC6A5, TOX,
KAT5, ZNRF2P1, DCAF5, PCDH7, EIF5B, POM121L9P, PPA1, SASH1, H3C13, LOC90246, ITGA8, INO80C, ARL4C, TWF2, TNFAIP8L2-SCNM1, PPIC, DYRK1B, OGFOD3, MROH9, TEX10, DCLK2, TREM2, AFG2B, ACVR2A, KCNH5,
RHOH, ZBED8L, BST2, LINC01963, ZNF615, TMOD2, TRIB2, HSD17B7P2, GPN2, TAF6L, LOC100133091, IL1B, CREM, CYRIB, DSCAM, CCL20, APOBR, KRT10-AS1, ENY2, CMPK2, TANC1, E2F1, GSPT1, C2orf81, ARF4,
RTKN2, TMEM72-AS1, MSI2, OR51T1, EGFL7, GPD2, MAGED1, ABHD10, KLHL21, KCNT2, MIR623, SERAC1, KCNN1, LRRC71, SSBP3, FLCN, MIR4781, ELP3, SNHG7, SRP68, LRRC14, TRIO, UTP20, CMTM6, PTGFR,
FLT3LG, TOM1L2, RASAL2, MATN3, MYO1C, TMEM185B, EPS8, DPY19L2P1, EXOC3L1, NXPE2, TYW3, TBX19, NOL4, ZNF770, MIR4733, TCEANC, MIR181A2HG, FANCE, GNG11, UQCC3, CENPE, CYSRT1, CACNA1S, EFHC2, PSMD3,
MTFR2, INO80, REXO2, MIR3651, DNAAF4-CCPG1, PGAP4, SPAG1, ITGB1BP2, PDE8B, HMGCR, AAR2, OSCP1, TTC28-AS1, PLD3, MRPL17, NUFIP1, UBE2Q1, THAP6, SOAT1, HES1, BRWD3, MIR4679-2, LEFTY1, TOMM40, NDUFB4,
QDPR, EIF3F, MIR3180-1, MAP10, ZNF675, GLUL, MIR1249, PTPA, ZNF598, FLJ37201, LINC00313, SARS1, PART1, CYP2U1, LINC00339, SF3A2, GDF9, TMPRSS11D, ZNF99, ARHGAP18, RTL6, SPHK1, MIGA2, ARSL, GUCA2B,
NR1D1, CDCA5, PIWIL2, P4HA1, LOC283683, LOC100240735, VSIG8, PEX1, EPB41, SERPINB1, TSTD2, OR2AG1, ARGFXP2, PCDHA1, DMD, PRLHR, RNF187, ZNF536, ZNF112, BSND, RGPD8, SRGAP2, NME7, PTTG1, MYBPHL,
PURG, ITPR1, OXT, TULP4, CAPN5, TGM3, ABCA5, H2BC21, TUBBP5, MEX3C, RBP5, ZNF419, LRP8, NBR1, DRD1, MRPL34, NDFIP2, MIR1234, FHIT, HYDIN, C12orf43, TUBB2B, CRSP8P, C17orf58, H1-4,
RCL1, NEU4, CASP1, MIR4523, UBAP2L, ADGRG7, DDR2, NAT10, FCRLB, SH3BGRL2, GEMIN6, HSPA1A, PICSAR, DDX11, RIOK1, LAPTM4A, BCL3, ZNF83, LIFR, ERF, MEX3B, HBS1L, PIAS1, C21orf91-OT1, COPE,
AIF1L, YIPF3, WIZ, MIR3654, DCAF15, POLDIP2, SCAP, ATP6V1A, TANK, TMCC3, BSG, KATNBL1, GAL3ST1, ZNF100, RSAD1, H2AC6, GLOD4, C10orf53, POLL, COX18, KIAA0513, BCAT1, CAVIN2, HNRNPUL1, RAB8A,
KDM1A, ARHGEF28, CD52, HMOX1, ASIC3, LOC100287042, RASIP1, ALKBH8, SOX13, SHBG, KLF15, SSR1, YES1, TBCEL, MAGI3, ATP6V0A1, PPP1CB, C8orf76, BOLA2B, TK1, MAPDA, ZIC5, ADAM8, CCDC9, PTGIR,
AQP7P3, WASH5P, LINC02897, YPEL5, MAP1LC3B2, OR6P1, TRMT61A, FKBP14, SPDYE6, PIP5K1A, PDS5A, BCL2L13, PHLDB3, EFCAB10, PDE1B, ST8SIA1, HIGD2B, RNF32, GALNTL6, THAP2, CDCA4, TMEM51, PTH2R, TCF3, MIR3151,
B4GALT1, CFAP221, PRPF38B, MIR1205, IQSEC1, GAL3ST4, TCP10L3, TNFRSF1A, CDK14, TMEM126B, CCK, SDE2, YTHDF1, NADK2, CEP290, FKBP8, SLC25A23, PSMC4, MIR202, PLEKHG6, ISCA2, POLD4, SNORA70, TIPARP, MIR335,
UBN1, RPL14, SLX1B, PDGFB, FBXW10, RAB38, PHF6, DERA, BATF3, RAD23A, FKBP1A, IREB2, MKKS, PDSS2, GPAT4, MTDH, FAM163B, MIR936, CCDC141, USP9X, GTF2H1, ETHE1, MIR4280, SH3GLB2, WDR62,
FNDC4, BCL10, AK1, CCDC22, NTSR2, HINT2, ELP2, PYGB, SRRM2, HSF2, VCF1, FAM174B, OAT, KAZALD1, USP48, STN1, ARRDC2, LOC100507346, RAB9B, SNHG20, LOC440600, H2BC18, ARPC5, MAP4K5, NSMCE1,
PAPSS2, RANGAP1, ALG10B, MIR3675, PANK3, FOXD4L4, NECTIN3, COQ7, SLC52A3, SRRM1, BACH1, MYCL, EIF2AK3, USP40, SNHG11, GNAS-AS1, SCAMP1, MED28, SRSF2, PCDHGC4, DENND6A, POLDIP3, EIF4H, DR1, CARMIL1,
EME1, AGPAT4, PPOX, SCO1, LOC654342, NDUFV1, TSPOAP1, RAI2, LRRC39, SPATA12, ATOSB, RNASE2, FHAD1, XIST, TGFB1I1, NUCLEOLIN, TBCD, ASTL, TKT, GGA1, PSMA4, U2SURP, NPTX1, TTC39C, RHBDD2,
DNAJC27, DNM3, NOLC1, HTR4, GALNT13, CUL3, MIR3193, LINC01558, ADAMTS15, MIR4485, CLIP1, HERPUD2, RCBTB1, PRKAB1, MRPS18B, ZFAND2B, CXCL14, ZNF778, RAB39A, MARK4, LOC100506497, TLL1, LCNL1, HSCB, PEX3,
BRWD1-AS1, SDCBP, UQCC5, ABCD2, ESYT1, CHRNA1, AKAP1, CPD, PDCD1LG2, TLR4, SRP9, SYNM, ANGPTL4, RNPEP, MAGEA3, STIM2, LOC100131655, OSMR, ARFGEF1, COL4A1, TIRAP, LRRC41, ASNSD1, PIK3R4, KIF2A,
GUF1, TNIK, ASIC4, ACTR3C, ZCCHC8, EIF4ENIF1, GNG8, CACNA1E, IHH, VIPAS39, GLCE, SLC22A14, HIVEP1, NFAT5, ASB6, ZNF121, ST3GAL5, HMGXB4, ANKRD39, CRABP2, SNW1, APBB1IP, TLE3, TAB3, CCDC38,
FAM151B, ORAI3, TEAD1, SUGT1, TCF7L2, CUTA, LINC02902, ADAMTS4, PEAR1, IMP3, WDR11, ZAP70, PCDHGB5, ENOPH1, NF1, H3C4, GTPBP3, H1-3, KIF9, C2orf69, CD200, DARS1, RPS29, BCL11B, GARS1,
MTMR2, MED26, SGO1, EPOR, GPT2, SLC25A29, ZNF616, SLC39A8, SLC25A32, ABLIM1, ACTMAP, KLRB1, CACNG3, COL6A1, SRSF12, MIR4741, BAX, NLN, MRGPRF, MIR129-2, LOC100133315, BBS7, DTNA, DDX17, MRPL46
